GO term: chloride channel regulator activity
Species: Mus musculus
Database: Gene Ontology annotations
Description: Binds to and modulates the activity of a chloride channel.
Identifier: GO:0017081
Parent terms: is a ion channel regulator activity
Child terms with annotated genes: chloride channel inhibitor activity (7)
Aspect: molecular function
Evidence codes: IBA biological aspect of ancestor; IDA direct assay; IEA electronic annotation; ISO sequence orthology; ISS sequence or structural similarity

Genes annotated directly (4):
- Clcn2 (chloride channel, voltage-sensitive 2): enables, IEA; ISO
- Bsnd (barttin CLCNK type accessory beta subunit): enables, IDA PMID:23791703; IBA; ISO; IEA
- Nherf1 (NHERF family PDZ scaffold protein 1): enables, ISS; IEA; ISO
- Chrna7 (cholinergic receptor, nicotinic, alpha polypeptide 7): enables, IEA; ISO

Further genes annotated to more specific terms (7):
Stx8, Vamp8, Stx1a, Ano9, Vti1b, Cftr, Stx7
